microRNA set: GO0031593 polyubiquitin binding
Species: Homo sapiens
Database: miEAA, miRWalk GO mature

microRNAs (51):
- hsa-let-7b-5p
- hsa-miR-100-5p
- hsa-miR-106a-5p
- hsa-miR-106b-5p
- hsa-miR-1226-3p
- hsa-miR-124-3p
- hsa-miR-1296-5p
- hsa-miR-1301-3p
- hsa-miR-130b-5p
- hsa-miR-142-3p
- hsa-miR-155-5p
- hsa-miR-16-5p
- hsa-miR-181a-5p
- hsa-miR-183-5p
- hsa-miR-18a-5p
- hsa-miR-191-5p
- hsa-miR-192-5p
- hsa-miR-193b-3p
- hsa-miR-196a-5p
- hsa-miR-197-3p
- hsa-miR-215-5p
- hsa-miR-218-5p
- hsa-miR-222-3p
- hsa-miR-24-3p
- hsa-miR-26b-5p
- hsa-miR-27b-3p
- hsa-miR-296-3p
- hsa-miR-30a-5p
- hsa-miR-30c-5p
- hsa-miR-30e-3p
- hsa-miR-320a-3p
- hsa-miR-324-3p
- hsa-miR-331-3p
- hsa-miR-335-5p
- hsa-miR-34a-5p
- hsa-miR-361-3p
- hsa-miR-361-5p
- hsa-miR-373-3p
- hsa-miR-378a-5p
- hsa-miR-433-3p
- hsa-miR-455-3p
- hsa-miR-484
- hsa-miR-615-3p
- hsa-miR-7-5p
- hsa-miR-744-5p
- hsa-miR-760
- hsa-miR-769-5p
- hsa-miR-92a-3p
- hsa-miR-92b-3p
- hsa-miR-93-5p
- hsa-miR-935
